Organism: Danio rerio
Source: FishEnrichr library Phenotype GeneRIF
Set type: genes linked to the term through PubMed papers that mention both

Genes (17):
- dld (deltaD)
- itga6b (integrin subunit alpha 6b)
- gpx4b (glutathione peroxidase 4b)
- wnt11 (wingless-type MMTV integration site family, member 11)
- ctcf (CCCTC-binding factor (zinc finger protein))
- celf1 (cugbp, Elav-like family member 1)
- 192346
- myf5 (myogenic factor 5)
- dkk3a (dickkopf WNT signaling pathway inhibitor 3a)
- en1a (engrailed homeobox 1a)
- dlc (deltaC)
- neurog1 (neurogenin 1)
- pax3b (paired box 3b)
- slc7a6os (solute carrier family 7 member 6 opposite strand)
- dmrta2 (DMRT like family A2)
- hes1 (hes family bHLH transcription factor 1)
- gpx4a (glutathione peroxidase 4a)

Set: somite 14
